GOMF_PH_DOMAIN_BINDING
Homo sapiens, MSigDB 2026.2.Hs, GO molecular function

PH domain binding

Exact source: GO:0042731

Members (8):
- EPB41L2 (erythrocyte membrane protein band 4.1 like 2)
- EPHA4 (EPH receptor A4)
- INPP5A (inositol polyphosphate-5-phosphatase A)
- LONP1 (lon peptidase 1, mitochondrial)
- LSM4 (LSM4 homolog, U6 small nuclear RNA and mRNA degradation associated)
- NUCLEOLIN (nucleolin multifunctional protein)
- SESN2 (sestrin 2)
- ZNF592 (zinc finger protein 592)
